Organism: Homo sapiens
Source: miEAA, miRTarBase mature

microRNAs (3):
- hsa-miR-10b-5p
- hsa-miR-484
- hsa-miR-107

microRNA set: TCF19
